ANHX (anomalous homeobox)
Homo sapiens, ChEA3 tissue library, osteoblast

Content: genes co-expressed with the factor in samples of this tissue

Co-expressed genes (300):
NTSR2, ZFP64P1, RP11-114M1.3, OR2L5, TNF, RP11-293F5.8, CEACAM20, RP11-756D7.1, SPATA31B1P, ZNF735, CEND1, OR2G3, AC010731.6, RP11-173M1.3, TAS2R41, VN1R6P, SRP72P1, OR6N1, AL022344.2, FLYWCH1P1, SLC31A1P1, GALNT15, PDHA2, RP11-313I2.10, IRX1P1,
CTB-23I7.3, MOXD2P, TMEM114, ADRA1B, ASTN1, OR7D4, NYAP1, ABCB10P1, AC003045.1, AC005040.3, AC005477.1, AC008132.14, AC009947.5, AC010492.5, AC114812.5, AC136896.2, ADAD1P2, AP000648.3, BMP6P1, BOD1P2, BPY2, BPY2B, BPY2C, CA5AP1, CD1E,
CDY18P, CHCHD2P4, CRIP1P2, CRYGA, CT47B1, CTB-14A14.1, CTB-1I21.2, CTB-47B8.4, CTC-369M3.1, CTC-523E23.9, CUX2P1, DPPA2P2, FAM166AP2, FDPSP6, FRG2JP, GTF3AP6, HELT, HMGN2P26, HPRT1P3, IFNA12P, IGHV3OR16-16, IGHVII-30-1, IGKV1-13, IGKV2D-10, IGLJCOR18,
IGLV10-54, KRT19P3, KRTAP10-11, KRTAP13-5P, KRTAP4-3, KRTAP9-4, LACRT, LGALS9DP, LL22NC03-23C6.12, MIPEPP2, MPTX1, MRPL57P6, MTATP6P18, MTATP6P30, MTCO1P43, MTCO3P5, MTCO3P7, MTND1P19, MTND1P7, MTND4P2, NFU1P1, OFD1P9Y, OR10G4, OR10H3, OR10J5,
OR10R1P, OR11H2, OR11H6, OR11K1P, OR14L1, OR2E1P, OR2P1P, OR2T34, OR4A44P, OR4A4P, OR4A9P, OR4C2P, OR4K1, OR4K14, OR4K15, OR4K2, OR4K5, OR51H2P, OR51L1, OR51T1, OR52J2P, OR52J3, OR5A2, OR5AC4P, OR5AK2,
OR5AN2P, OR5D2P, OR5F2P, OR5H3P, OR5L2, OR8U3, OR6C66P, OR6C72P, OR6C76, OR6R1P, OR7E111P, OR7E39P, OR7E93P, OR7H2P, OSBPL9P3, PHKBP1, PRAMEF15, PRPF19P1, RBMY2KP, RCBTB2P1, RHOXF1P2, RP1-154J13.2, RP1-20N18.10, RP11-111A24.2, RP11-145O15.2,
RP11-14N4.1, RP11-158O16.1, RP11-219H23.2, RP11-227H4.1, RP11-228O6.2, RP11-252C24.2, RP11-305A4.5, RP11-310A13.2, RP11-326K13.2, RP11-373D7.1, RP11-382N13.6, RP11-384D10.1, RP11-395A23.1, RP11-432M8.20, RP11-440L16.1, RP11-453D16.1, RP11-467M13.2, RP11-486O13.3, RP11-490P13.2, RP11-534P19.1, RP11-539D10.2, RP11-552O4.2, RP11-589F4.2, RP11-622O11.5, RP11-656A10.1,
RP11-659P15.2, RP11-665E10.5, RP11-680G24.1, RP11-728L1.1, RP11-72M10.7, RP11-747H12.3, RP11-790I12.6, RP11-810K23.9, RP11-962G15.2, RP13-444K19.1, RP13-644M16.4, RP5-1025A1.2, RP5-905H7.4, RP5-930J4.5, RP5-937E21.1, RPL12P39, RPL30P16, RPP40P1, RPS6P12, RPS6P23, SERPINB8P1, SIGLEC5, SNRPEP7, SNRPGP16, SPRR2B,
SQSTM1P1, SRPK2P1, SSU72L4, SUPT4H1P2, TOMM22P1, TRAV13-2, TRAV17, TRBV6-4, TRIM15, TRIM51CP, TRIM77, TSPY20P, TSPY22P, TTC39CP1, UGT1A2P, UGT2B24P, VTA1P2, WBP1LP1, ZDHHC20P2, ZNF92P1Y, IGHV5-78, OR10Z1, RP11-1223D19.6, AC127383.1, GJA10,
KRTAP11-1, MC3R, CCND3P2, EQTN, FAM166AP3, OR11H3P, OR56A1, PRAMEF22, SRD5A1P1, RBMY1HP, SLC35G4, OR52S1P, RASL11B, RPL12P3, RP11-379K17.2, FAM90A21P, RP11-738O11.13, GPATCH11P1, CDCA4P2, CRYGFP, CTC-311G1.1, CTC-518B2.8, CTD-2195M18.2, DNM1P49, EIF4A3P1,
GNL2P1, HMGB1P38, HSFY1P1, IGHV3-29, OR2G6, OR3A5P, OR4C5, OR4C50P, OR51A5P, OR51N1P, OR52M1, OR52Z1, OR5BC1P, OR5D15P, OR6Q1, RP11-25D10.1, RP11-344A7.1, RP11-345K9.3, RP11-361A21.3, RP11-87O11.1, RP4-604G5.3, S100A12, SLITRK2, VN1R10P, VN1R33P,
VN1R66P, ZFRP1, KRTAP5-3, HTR1A, CTD-2139B15.1, MTATP6P4, OR8B8, RP11-467I20.5, CH17-39B16.2, CTD-3214H19.16, APCDD1, OR10T1P, TAS2R38, FAM197Y4, NYX, CHRDL1, WBP1LP7, RPS2P24, REXO1L2P, RP11-564A8.8, OR10G1P, OR4A40P, OR52P2P, OR10J2P, AC009091.1
